blood coagulation
Homo sapiens, miEAA, miRPathDB GO Biological process mature

microRNAs (12):
- hsa-miR-143-3p
- hsa-miR-204-5p
- hsa-miR-1-3p
- hsa-miR-1471
- hsa-miR-155-5p
- hsa-miR-451a
- hsa-miR-34a-5p
- hsa-miR-224-5p
- hsa-miR-29b-3p
- hsa-miR-425-3p
- hsa-miR-203a-3p
- hsa-miR-205-5p
